Plasma cell - Respiratory System
Homo sapiens, Enrichr library HuBMAP ASCTplusB augmented 2022

Set type: marker genes of a cell type
Resource: https://hubmapconsortium.github.io/ccf-asct-reporter/

Genes (102):
ABHD17C ADCY6 AGRN AJUBA AMOTL2 ARHGEF17 BCAM BCAR1 BOK CASKIN2 CD38 CDC42EP1 CDC42EP4 CDR2L CELSR1 CMTM4 CNOT12 CTNND1 CTTN CUEDC1 DDR1 DRC4 DSG2 EPB41L1 EPHA2
EPHB4 EPS8L2 FASN FAT1 FKBP9 FLNB FSTL3 GLIS2 GOLGA2P7 GPC1 HAS3 HSPG2 ITGA3 JUP KIAA1217 KLF5 LAMB2 LAMB3 LAMC1 LRP11 LRP6 LRRC8E MET MICALL2 MID1
MMP15 MPP3 MTSS2 MYO1B NECTIN1 NET1 NHERF2 NHSL3 NIBAN2 NOL3 NR2F2 NR2F6 OBSL1 OSMR PACSIN3 PARD3 PKP3 PLS3 PLXNA1 PLXNB1 PLXNB2 PPP1R26 PTPRF PTPRU PYCR1
RAI14 RBFOX2 RBPMS RHBDF1 RTKN S100A16 SACK1H SDC1 SEMA3B SEZ6L2 SH2D4A SH3RF1 SHB SIX5 SLC6A9 SNX33 TANC1 TJP1 TLCD3A TMEM54 TRAF4 VAV2 VWA1 ZDHHC9 ZNF629
ZNF768 ZNRF3
